Organism: Gallus gallus
Source: Gene Ontology annotations
Aspect: molecular function
Evidence codes: IBA biological aspect of ancestor; IEA electronic annotation; ISS sequence or structural similarity

Genes annotated directly (3):
- CDS1 (CDP-diacylglycerol synthase 1): enables, IEA; ISS; IBA
- CDS2: enables, IEA; IBA
- TAMM41 (TAM41 mitochondrial translocator assembly and maintenance homolog): enables, IEA; IBA

GO term: phosphatidate cytidylyltransferase activity
Catalysis of the reaction: CTP + phosphatidate = diphosphate + CDP-diacylglycerol.
Identifier: GO:0004605
Synonyms: CDP-diacylglycerol synthase activity; CDP-diglyceride diphosphorylase activity; CDP-diglyceride pyrophosphorylase activity; CDP-diglyceride synthase activity
Parent terms: is a cytidylyltransferase activity
